Organism: Homo sapiens
Source: GenCC gene-disease validity submissions

Genes (1):
- IKZF1 (IKAROS family zinc finger 1): supportive (autosomal dominant, Orphanet) PMID:35087518 PMID:36433803

Disease: early-onset combined immunodeficiency with low ig due to dominant negative IKAROS mutation
Identifier: MONDO:0979316
